Gene list: LINC01184
Species: Homo sapiens
Database: Enrichr library lncHUB lncRNA Co-Expression
Set type: genes whose expression correlates most with the named gene across public RNA-seq samples
Resource: https://amp.pharm.mssm.edu/lnchub/

Genes (100):
ARV1, METTL15, PCBD2, MRPS27, NSA2, CCNH, TBCA, FBXL17, PEX7, LYRM7, NDUFAF2, CCDC192, TIMM10B, RWDD1, PPP2CA, RMND5B, SMIM11, SMDT1, GGPS1, REEP5, CCDC32, MDP1, HIGD2A, NDUFC1, AK6,
ANAPC16, TIGD6, GIN1, CAMLG, PGGT1B, PPA2, ATG12, UBE2D4, UQCRQ, SLC12A2, PFDN1, EEF1AKMT1, MOCS2, RPL15, EIF4EBP3, UBE2B, CFAP68, NUDT12, MTIF3, CETN3, BTF3, DTWD1, NPDC1, DUSP28, CDKL3,
BNIP1, ARHGEF38, RIOK2, TRAPPC13, NDUFA2, DELE1, PTCD2, ATP6V0E1, SRA1, MED7, NDUFA5, KGD4, CCT6B, GTF2IRD2B, COMMD10, COQ7, SVIP, PIERCE2, C5orf63, UMAD1, SKP1, ZCWPW2, PLA2G12A, PIGP, PHOSPHO2,
SMIM11B, TMEM219, TTC1, DCTN4, HEMK2, RNF14, NSMCE1, ICA1, BBIP1, ANKRA2, SMIM7, CCDC125, XTBD1, ZNF32, COX7C, NDFIP1, LAMTOR3, C10orf143, UPRT, RAD50, TOMM20L, TXNDC15, C9orf152, SMIM15, GTF2IRD2
